Disease: developmental and epileptic encephalopathy 37
Species: Xenopus tropicalis
Database: Alliance of Genome Resources disease annotations
Description: A developmental and epileptic encephalopathy characterized by onset of intractable seizures or abnormal movement in the first years of life and developmental delay or regression after seizure onset that has material basis in homozygous or compound heterozygous mutation in the FRRS1L gene (604574) on chromosome 9q31.
Identifier: DOID:0080435
Synonyms: DEE37; early infantile epileptic encephalopathy 37; EIEE37
Parent terms: is a early infantile epileptic encephalopathy; is a autosomal recessive disease; is a developmental and epileptic encephalopathy
Evidence codes: IEA electronic annotation

Associated genes (1):
- frrs1l (ferric-chelate reductase 1-like): implicated via orthology, IEA based on FRRS1L (Hsa), Frrs1l (Mmu)
